# protein-membrane adaptor activity

Organism: Homo sapiens
Source: Gene Ontology annotations
Aspect: molecular function
Evidence codes: EXP inferred from experiment; IBA biological aspect of ancestor; IDA direct assay; IEA electronic annotation; IGI genetic interaction; IMP mutant phenotype; ISS sequence or structural similarity; TAS traceable author statement

The binding activity of a molecule that brings together a protein or a protein complex with a membrane, either via membrane lipid binding or by interacting with a membrane protein, to establish or maintain the localization of the protein, protein complex or organelle.

Genes annotated directly (27):
- AKAP10 (A-kinase anchoring protein 10): enables, IBA; IEA
- CIB1 (calcium and integrin binding 1): enables, IGI with UniProtKB:Q9Z0F4 PMID:20639889; IBA
- PEX26 (peroxisomal biogenesis factor 26): enables, IDA (has input PEX1; has input PEX6) PMID:12717447; IDA PMID:16257970
- LPL (lipoprotein lipase): enables, TAS (occurs in macrophage; has input lipoprotein particle; part of positive regulation of lipid storage) PMID:24608080
- VAPB (VAMP associated protein B and C): enables, IDA (directly positively regulates phosphatidylserine-phosphatidylinositol-4-phosphate exchange activity) PMID:33296653; IBA
- AKAP6 (A-kinase anchoring protein 6): enables, ISS PMID:10413680
- SIT1 (signaling threshold regulating transmembrane adaptor 1): enables, IDA PMID:10209036; IBA
- RB1CC1 (RB1 inducible coiled-coil 1): enables, IDA (part of autophagosome assembly; has input ATG16L1) PMID:23392225
- ALG14 (ALG14 UDP-N-acetylglucosaminyltransferase subunit): enables, IGI with UniProtKB:P38242 PMID:16100110; IBA
- CD53 (CD53 molecule): enables, IDA (part of receptor clustering; has input PTPRC; directly positively regulates protein tyrosine phosphatase activity) PMID:35767951
- PPP1R9B (protein phosphatase 1 regulatory subunit 9B): enables, IDA PMID:19151759; IBA
- LAMTOR1 (late endosomal/lysosomal adaptor, MAPK and MTOR activator 1): enables, IDA (part of protein localization to membrane; occurs in lysosomal membrane; has input RRAGA; has input RRAGC) PMID:28935770; IDA (part of protein localization to membrane; occurs in lysosomal membrane; has input RRAGA; has input RRAGC) PMID:29123114; IDA (has input RRAGA; has input RRAGC; part of protein localization to membrane; occurs in lysosomal membrane) PMID:29158492; IDA (has input RRAGA; has input RRAGC) PMID:29285400; 4 more
- NUP153 (nucleoporin 153): enables, IMP PMID:12802065; IMP PMID:15229283
- RRAGC (Ras related GTP binding C): enables, IDA PMID:31601708; IDA (has input TORC1 complex; occurs in lysosomal membrane; part of protein localization to membrane) PMID:31601764
- SBF1 (SET binding factor 1): enables, EXP PMID:12668758
- MYH9 (myosin heavy chain 9): enables, IMP PMID:16403913
- GPR179 (G protein-coupled receptor 179): enables, ISS (part of protein localization to plasma membrane; occurs in ON-bipolar cell; occurs in dendrite terminus; occurs in outer plexiform layer of retina; has input RGS7)
- SLC4A1 (solute carrier family 4 member 1 (Diego blood group)): enables, TAS PMID:10950304
- DPM3 (dolichyl-phosphate mannosyltransferase subunit 3, regulatory): enables, ISS (has input UniProtKB:Q9WU83; part of GPI anchor biosynthetic process)
- AIFM1 (apoptosis inducing factor mitochondria associated 1): enables, IDA (has input CHCHD4) PMID:39806100
- ATG16L1 (autophagy related 16 like 1): enables, IMP (part of autophagosome assembly; has input ATG12; has input ATG5; directly positively regulates Atg8-family ligase activity) PMID:30778222; IBA
- VAPA (VAMP associated protein A): enables, IDA (part of cholesterol homeostasis; occurs in endoplasmic reticulum membrane; has input OSBPL1A; directly positively regulates sterol sensor activity) PMID:19564404; IDA (part of regulation of focal adhesion assembly; occurs in endoplasmic reticulum membrane; directly positively regulates lipid exchange activity) PMID:32234213; IDA (part of ceramide metabolic process; occurs in endoplasmic reticulum-trans-Golgi network membrane contact site; directly positively regulates ceramide transfer activity) PMID:34688657; IDA (part of ER to Golgi ceramide transport; occurs in cytoplasmic side of endoplasmic reticulum membrane; directly positively regulates lipid transfer activity) PMID:34688657; 4 more
- ATG14 (autophagy related 14): enables, IDA (part of autophagosome assembly; occurs in phagophore assembly site; has input BECN1; has input PIK3C3; directly positively regulates 1-phosphatidylinositol-3-kinase activity) PMID:20713597; IBA
- PDCD6 (programmed cell death 6): enables, IMP (has input SEC31A; has input PDCD6IP) PMID:16957052
- PAQR3 (progestin and adipoQ receptor family member 3): enables, IDA (part of protein localization to Golgi apparatus; part of positive regulation of cholesterol biosynthetic process; part of positive regulation of SREBP signaling pathway; occurs in Golgi membrane; has input SREBF1) PMID:26311497; IDA (part of protein localization to Golgi apparatus; part of positive regulation of cholesterol biosynthetic process; part of positive regulation of SREBP signaling pathway; occurs in Golgi membrane; has input SCAP) PMID:26311497
- RRAGA (Ras related GTP binding A): enables, IDA PMID:31601708; IDA (has input TORC1 complex; occurs in lysosomal membrane; part of protein localization to membrane) PMID:31601764
- SLC9D1 (solute carrier family 9 member D1): enables, IDA (part of positive regulation of phosphatidylinositol 3-kinase/protein kinase B signal transduction; occurs in plasma membrane; has input AKT1; directly positively regulates protein serine/threonine kinase activity) PMID:40285646

Genes annotated directly: enables, IBA (26):
AMER2, SUN1, SUN5, SUN3, TP53INP2, NHERF1, SPAG4, SUN2, AMER3, VPS8, GET1, PPP1R9A, SEC16B, NHERF2, SEC16A, SAMD14, PDZK1P1, VPS41, ATG2A, NHERF4, PDZK1, LAMTOR2, AMER1, TP53INP1, ATG2B,
ACBD3

Genes annotated directly: enables, TAS (4):
- CPNE7 (copine 7)
- CPNE1 (copine 1)
- CPNE3 (copine 3)
- CPNE6 (copine 6)

Genes annotated directly: enables, IEA (5):
EMP2 HRAS PALM RAPSN UQCC4

Shown not to apply (1):
- TPR (translocated promoter region, nuclear basket protein): enables, IMP PMID:12802065

Further genes annotated to more specific terms (15):
- EPB41L3 (erythrocyte membrane protein band 4.1 like 3)
- SPTBN4 (spectrin beta, non-erythrocytic 4)
- FITM1 (fat storage inducing transmembrane protein 1)
- FITM2 (fat storage inducing transmembrane protein 2)
- ACTR1A (actin related protein 1A)
- SYNE3 (spectrin repeat containing nuclear envelope family member 3)
- SYN1 (synapsin I)
- SYNE2 (spectrin repeat containing nuclear envelope protein 2)
- HIP1 (huntingtin interacting protein 1)
- HIP1R (huntingtin interacting protein 1 related)
- DCTN2 (dynactin subunit 2)
- JUP (junction plakoglobin)
- ACTR1B (actin related protein 1B)
- SYNE1 (spectrin repeat containing nuclear envelope protein 1)
- ANK3 (ankyrin 3)

Identifier: GO:0043495
Synonyms: protein membrane adaptor; protein membrane adaptor activity
Parent terms: is a protein-macromolecule adaptor activity
Child terms with annotated genes: cytoskeletal protein-membrane anchor activity (11); cytoskeleton-nuclear membrane anchor activity (6); endoplasmic reticulum-lipid droplet tether activity (2)
